ZNF785 (zinc finger protein 785)
Homo sapiens, ChEA3 tissue library, liver

Content: genes co-expressed with the factor in samples of this tissue

Co-expressed genes (300):
CROCCP3 TAOK1 SPDYE15 RP11-252A24.2 AC156455.2 LASP1NB PDPK2P CA5B RP1-283E3.4 RP11-274B21.2 ATCAY FLRT1 SPDYE2B ZNF605 ZNF891 CHFR SPDYE1 CHRNB2 ADIPOQ CCDC200 ZNF969P AC009120.3 NBPF5P CSNK1G1 VMA12
PDPR RP11-458D21.5 PARGP1 AC005154.7 RP11-330M2.4 POLR1HASP RPL23AP34 UHRF2P1 AF011889.5 ZNF512 SPECC1L-ADORA2A C2orf92 RP11-353N4.5 RP11-551L14.4 NR2E3 SDHAP1 SMG1P6 OR2A1 GUSBP1 CTC-250P20.2 HAPSTR1 EEF1DP2 STRIP1 RP11-274B21.13 AC027682.1
CASP8AP2 LRRC37BP1 TRIL FAM91A3P ANKRD18A RP3-454G6.2 GUSBP2 RP11-123K3.4 BMS1P4 API5P2 RP11-1277A3.2 AC092835.2 ZNF19 ADAD2 PRR34 RP11-303G3.6 SLC71A3P ZFP90 RP11-795F19.5 CTD-2666L21.1 CCDC150P1 CERS6 RP11-100G15.12 ANKRD20A17P CARD14
AC018804.6 SPDYE2 AC023908.1 LRRC74BNL R3HDM2 EIF4ENIF1 RP11-574K11.31 AC005779.2 PCBP2P1 NBPF1 HMGN2P28 LRP2BP CCDC180 GPR79P PYY2 SPDYE18 LINC01347 SLC25A24P1 RP5-1065J22.4 RP11-478C6.2 IQANK1 TSSK1B CSPG4P11 BP-2171C21.2 RPS21P4
PFN1P3 RP11-1023L17.1 RP11-407P15.1 RP11-343C2.9 AC092798.2 AC130709.1 AC010642.2 LMAN1L ENPP7P4 CTD-2207L17.1 RP11-508N22.9 RP11-885B4.2 PFN1P6 FDPSP7 DEFB109D RP11-403I13.9 PCBP2 ANKRD7 MED28P7 RP11-403I13.4 RAB40A ZC3H10 RP11-84A14.6 IDI2 RP11-848G14.2
RP11-212P7.1 RP11-23J9.6 ZNF839 HSFY2 FAM238A BRD3OS RP11-98L12.2 VPS11 RP11-382B18.5 PPP1R2P2 CFAP92 CCDC179 FER1L5 RP11-266K4.1 RP11-307N16.6 AC007228.8 RP11-343C2.7 MYLK4 SMURF2P1 BMS1P7 RPL13P6 HCG22 BMS1P21 PFN1P4 RP11-69H7.2
ST3GAL1P1 RP11-605P22.1 SPINK7 RP4-614O4.11 AC000095.12 FAM25A RP11-346J10.2 GNRHR XX-FW81066F1.2 LINC00674 SCGB1A1 GHRL H3P4 AC007389.1 RPL23AP51 NUS1P2 HLA-L RP11-741G21.1 ADAM20P1 RPL23AP87 CD99P1 CTD-2285G11.1 RAB40AL OR5BT1P RP11-15B24.3
H3-7 TEX12 RP5-1173I20.1 MRPL35P3 MUC22 KIF27 RP11-157L3.6 RP11-342A23.1 CLCP1 RP11-295H24.3 RP11-104G3.2 RPSAP41 RP11-495P10.10 ZNRF2P2 RP11-274B21.12 RP13-210D15.4 RP5-937E21.8 BMS1P2 SLC6A21P IFITM4P ZNF705A ENPP7P1 AC093724.2 UBE2L2 HMGN2P27
RP11-128B16.5 ULK4P2 LINC03124 RP3-465N24.5 ENPP7P7 CTD-2547E10.6 RP11-697N18.3 TRIM26BP CLDN34 RP11-475I24.9 ST13P5 GLUD1P6 CH17-478G19.2 TMEM231 HNRNPA1P62 RP11-369J21.13 RP11-403P17.5 RSU1P3 RP11-6B6.3 PTCHD3P1 GLUD1P2 AL365273.1 FAM238B CALML3 AC073135.8
CICP6 MIPEPP3 AC018735.1 PSPC1P1 SEPTIN7P6 RP11-236F9.2 ZNF705EP PSMB3P2 SPTLC1P1 ALDH3B2 OR5AK2 CLCA4 SAA2-SAA4 PGBD4P3 AC093642.5 RP11-25H11.1 PAX9 RP11-206L10.8 ADRB3 SIGLEC22P PDZK1P1 LRRC77P YTHDF3 OR6M3P ATE1OSP
OR5BK1P OR5AK1P FADS2B OFD1P6Y GCSHP3 CCPG1 RP11-322E11.6 AC213203.1 ZFP92 RP11-505K9.4 ANTXRLP1 HMGN2P38 CEP164P1 RP11-727A23.1 TCTN2 FAM184B IMPA1P1 UBE2Q2P1 AC243587.1 HMGN2P5 RP11-153M7.3 RP11-553K23.2 RP11-576N17.3 RP11-848P1.9 OAZ3
WASHC2FP ASB15 RIOX1 HMGN2P35 LIAT1 CTD-2313N18.7 ZP3RP RP11-58E21.1 AP002884.2 CTC-312O10.2 RP11-1221G12.2 TRGV1 CFAP99 SCAMP1 LRTM3 RP11-214K3.25 BP-2189O9.2 RP11-10G12.2 SUGT1P1 OR6E1P ZBTB32 PKD1L3 FAM91A1 WASHC2EP PGA5
